iron-sulfur cluster binding
Gallus gallus, Gene Ontology annotations

Binding to an iron-sulfur cluster, a combination of iron and sulfur atoms.

Identifier: GO:0051536
Synonyms: Fe/S binding; iron sulfur cluster binding; iron sulphur cluster binding; iron-sulphur cluster binding
Parent terms: is a metal cluster binding
Child terms with annotated genes: 2 iron, 2 sulfur cluster binding (22); 3 iron, 4 sulfur cluster binding (2); 4 iron, 4 sulfur cluster binding (28)
Aspect: molecular function
Evidence codes: IBA biological aspect of ancestor; IEA electronic annotation

Genes annotated directly (2):
- NUBP2 (nucleotide binding protein 2): enables, IEA; IBA
- NUBP1 (nucleotide binding protein 1): enables, IEA; IBA

Genes annotated directly: enables, IEA (25):
AOX1, AOX2, CDK5RAP1, CDKAL1, CIAPIN1, DPYD, ELP3, ETFDH, FDX1, FDX1B, ISCA1, ISCA2, ISCU, LIAS, LOC107050964, MOCS1, NDUFS1, NDUFS7, NFU1, NUBPL, RSAD1, RSAD2, SDHB, TYW1, XDH

Further genes annotated to more specific terms (23):
- PRIM2 (primase (DNA) subunit 2)
- POLR3F (RNA polymerase III subunit F)
- NDUFS8 (NADH:ubiquinone oxidoreductase core subunit S8)
- GLRX3 (glutaredoxin 3)
- UQCRFS1 (ubiquinol-cytochrome c reductase, Rieske iron-sulfur polypeptide 1)
- DNA2 (DNA replication helicase/nuclease 2)
- CISD2 (CDGSH iron sulfur domain 2)
- RTEL1 (regulator of telomere elongation helicase 1)
- AIFM3 (apoptosis inducing factor, mitochondria associated 3)
- LOC124417312 (apoptosis-inducing factor 3-like)
- IREB2 (iron responsive element binding protein 2)
- RFESD (Rieske Fe-S domain containing)
- ACO2 (aconitase 2)
- ACO1 (aconitase 1, soluble)
- NTHL1 (nth like DNA glycosylase 1)
- CISD3 (CDGSH iron sulfur domain 3)
- A0A8V0YWF9
- CISD1 (CDGSH iron sulfur domain 1)
- DPH2 (DPH2 homolog)
- DPH1 (diphthamide biosynthesis 1)
- SLC25A39 (solute carrier family 25 member 39)
- MUTYH (mutY DNA glycosylase)
- NDUFV1 (NADH:ubiquinone oxidoreductase core subunit V1)
